GO0004519 endonuclease activity
Homo sapiens, miEAA, miRWalk GO mature

microRNAs (56):
- hsa-let-7b-5p
- hsa-miR-1-3p
- hsa-miR-100-5p
- hsa-miR-106b-3p
- hsa-miR-1229-3p
- hsa-miR-124-3p
- hsa-miR-1260b
- hsa-miR-15a-5p
- hsa-miR-15b-5p
- hsa-miR-16-5p
- hsa-miR-17-5p
- hsa-miR-182-5p
- hsa-miR-183-5p
- hsa-miR-185-5p
- hsa-miR-186-5p
- hsa-miR-18a-3p
- hsa-miR-192-5p
- hsa-miR-193b-3p
- hsa-miR-196b-3p
- hsa-miR-197-3p
- hsa-miR-215-5p
- hsa-miR-221-3p
- hsa-miR-23b-3p
- hsa-miR-24-3p
- hsa-miR-25-3p
- hsa-miR-26b-5p
- hsa-miR-30a-5p
- hsa-miR-30b-5p
- hsa-miR-30c-5p
- hsa-miR-30e-3p
- hsa-miR-31-5p
- hsa-miR-320a-3p
- hsa-miR-320b
- hsa-miR-324-3p
- hsa-miR-324-5p
- hsa-miR-331-3p
- hsa-miR-335-5p
- hsa-miR-33a-5p
- hsa-miR-342-3p
- hsa-miR-34a-5p
- hsa-miR-361-5p
- hsa-miR-375-3p
- hsa-miR-409-3p
- hsa-miR-484
- hsa-miR-505-5p
- hsa-miR-615-3p
- hsa-miR-7-5p
- hsa-miR-744-5p
- hsa-miR-874-3p
- hsa-miR-877-3p
- hsa-miR-92a-3p
- hsa-miR-93-5p
- hsa-miR-935
- hsa-miR-941
- hsa-miR-96-5p
- hsa-miR-99a-5p
